# alcohol-forming long-chain fatty acyl-CoA reductase (NADP+) activity

Organism: Canis lupus familiaris
Source: Gene Ontology annotations
Aspect: molecular function
Evidence codes: IEA electronic annotation

Catalysis of the reaction: a long-chain fatty acyl-CoA + 2 H+ + 2 NADPH = a long-chain primary fatty alcohol + CoA + 2 NADP+. A long-chain fatty acid has an aliphatic tail containing 13 to 22 carbons.

Genes annotated directly (2):
- FAR1 (fatty acyl-CoA reductase 1): enables, IEA
- FAR2 (fatty acyl-CoA reductase 2): enables, IEA

Identifier: GO:0102965
Parent terms: is a oxidoreductase activity, acting on the aldehyde or oxo group of donors, NAD or NADP as acceptor
